Peirates turpis: curated Gene Ontology annotations
Source: UniProt-GOA
Evidence codes: EXP inferred from experiment

extracellular region (cellular component, GO:0005576)
- P58606 (Toxin Ptu1): located in, EXP PMID:11423127
